Organism: Drosophila melanogaster
Source: FlyEnrichr library GO Cellular Component 2018
Set type: genes annotated to a Gene Ontology cellular component

Genes (10):
Rpn5 Rpt1 Rpt2 Rpt3 Rpt3R Rpt4 Rpt4R Rpt5 Rpt6 Rpt6R

Gene set: nuclear proteasome complex (GO:0031595)
